Developmental delay-vision anomalies-hand stereotypies-intellectual disability syndrome
Homo sapiens, Orphanet rare diseases and associated genes

Identifier: ORPHA:726695
Parent terms: is a Multiple congenital anomalies/dysmorphic syndrome-intellectual disability; is a Genetic multiple congenital anomalies/dysmorphic syndrome-intellectual disability

Associated genes (1):
- HECW2 (HECT, C2 and WW domain containing E3 ubiquitin protein ligase 2): disease-causing germline mutation(s), PMID:34321324
